autosomal recessive congenital ichthyosis 8
Homo sapiens, Alliance of Genome Resources disease annotations

An autosomal recessive congenital ichthyosis characterized by diffuse lamellar ichthyosis, slight facial erythema, hyperkeratosis, orthokeratosis, hypergranulosis, and acanthosis that has material basis in homozygous mutation in the LIPN gene on chromosome 10q23.

Identifier: DOID:0060717
Synonyms: ARCI8; lamellar ichthyosis 4; late-onset lamellar ichthyosis; LI4; LIPN-RELATED CONDITION
Parent terms: is a autosomal recessive congenital ichthyosis
Evidence codes: IAGP association of genotype and phenotype

Associated genes (1):
- LIPN (lipase family member N): implicated, IAGP
